Relations of Homo sapiens GMEB1 in curated interaction databases, through Pathway Commons

GMEB1 interacts with ATF7IP (BIND/IntAct/HPRD) [PMID 15231748]; C22orf15 (BioGRID) [PMID 33961781]; CASP8 (BioGRID/HPRD) [PMID 16497673, 31046799]; CASP9 (BioGRID/HPRD) [PMID 16497673]; CD44 (IntAct/BioGRID) [PMID 28514442, 33961781]; CFLAR (BioGRID) [PMID 31046799]; CREBBP (HPRD) [PMID 10894151]; DDX39A (BioGRID) [PMID 32393512]; DHRS2 (IntAct/BioGRID) [PMID 28514442, 33961781]; DNMT3L (BioGRID) [PMID 24952347]; FOXL2 (BioGRID) [PMID 22544055]; GMEB2 (IntAct/BioGRID/HPRD) [PMID 10523663, 10894151, 28514442, 33961781]; HNRNPH1 (BioGRID) [PMID 26760575]; IFNA14 (IntAct) [PMID 33179750]; IL7R (BioGRID) [PMID 33961781]; KLF15 (IntAct/BioGRID) [PMID 35140242]; MATN4 (IntAct/BioGRID) [PMID 28514442, 33961781]; MORC1 (IntAct/BioGRID) [PMID 28514442, 33961781]; MX1 (BioGRID) [PMID 25447205]; NCOA2 (HPRD) [PMID 10692587]; QKI (BioGRID) [PMID 33961781]; RABEPK (BioGRID) [PMID 33961781]; RAD51 (BioGRID) [PMID 35061896]; SDC1 (IntAct/BioGRID) [PMID 28514442, 33961781]; SDC2 (IntAct/BioGRID) [PMID 28514442, 33961781].
GMEB1 interacts with SDC4 (BioGRID) [PMID 33961781]; SMAD1 (BIND/IntAct/BioGRID/HPRD) [PMID 15231748]; SMAD3 (BIND/IntAct/BioGRID/HPRD) [PMID 15231748]; SMURF2 (IntAct) [PMID 18157088]; SNIP1 (BIND/IntAct/HPRD) [PMID 15231748]; SPOP (BioGRID) [PMID 28805822]; SSRP1 (BioGRID) [PMID 33961781]; TRAF3 (IntAct/BioGRID) [PMID 32514408]; TRIM25 (IntAct) [PMID 23853584]; TRIM55 (BioGRID) [PMID 18157088]; TRIM63 (IntAct/BioGRID/HPRD) [PMID 11927605, 18157088]; UBE2I (IntAct/BioGRID/HPRD) [PMID 11812797, 19549727]; USP40 (BioGRID) [PMID 31046799]; WDR54 (IntAct/BioGRID) [PMID 28514442, 33961781]; ZBTB2 (BioGRID) [PMID 33301849]; ZMYM2 (BioGRID) [PMID 32891193].